utilization of iron source: decreased (iron trichloride)
Nakaseomyces glabratus CBS 138, Candida Genome Database phenotype annotations

Parent terms: is a utilization of iron source: decreased

Genes whose perturbation gives this phenotype (36):
- PHO2 (Pho2p): null, haploid, classical genetics PMID:27795405
- YPK2 (putative protein kinase YPK2): null, haploid, classical genetics PMID:27795405
- TNA1 (Tna1p): null, haploid, classical genetics PMID:27795405
- SNF7 (ESCRT-III subunit protein SNF7): null, haploid, classical genetics PMID:27795405
- SEF1 (Sef1p): null, haploid, classical genetics PMID:27795405
- ZAP1 (Zap1p): null, haploid, classical genetics PMID:27795405
- SPT3 (transcriptional regulator SPT3): null, haploid, classical genetics PMID:27795405
- EMI1 (Emi1p): null, haploid, classical genetics PMID:27795405
- HIR3 (Hir3p): null, haploid, classical genetics PMID:27795405
- SNF1 (AMP-activated serine/threonine-protein kinase catalytic subunit SNF1): null, haploid, classical genetics PMID:27795405
- PHO23 (Pho23p): null, haploid, classical genetics PMID:27795405
- FET3 (ferroxidase FET3): null, haploid, classical genetics PMID:27795405
- RTG2 (Rtg2p): null, haploid, classical genetics PMID:27795405
- MIG1 (transcription factor MIG1): null, haploid, classical genetics PMID:27795405
- GAL83 (GAL83): null, haploid, classical genetics PMID:27795405
- SPT8 (SAGA complex subunit SPT8): null, haploid, classical genetics PMID:27795405
- AFT1 (DNA-binding transcription factor AFT1): null, haploid, classical genetics PMID:27795405
- YGK3 (GSK family serine/threonine-protein kinase): null, haploid, classical genetics PMID:27795405
- THI3 (branched-chain-2-oxoacid decarboxylase THI3): null, haploid, classical genetics PMID:27795405
- SIN3 (transcriptional regulator SIN3): null, haploid, classical genetics PMID:27795405
- RIM15 (protein kinase RIM15): null, haploid, classical genetics PMID:27795405
- SSD1 (mRNA-binding translational repressor SSD1): null, haploid, classical genetics PMID:27795405
- RTG1 (Rtg1p): null, haploid, classical genetics PMID:27795405
- RTF1 (RNA polymerase-associated protein): null, haploid, classical genetics PMID:27795405
- SNF5 (Snf5p): null, haploid, classical genetics PMID:27795405
- SAC7 (GTPase-activating protein SAC7): null, haploid, classical genetics PMID:27795405
- TMN2 (Tmn2p): null, haploid, classical genetics PMID:27795405
- PEP12 (SNAP receptor PEP12): null, haploid, classical genetics PMID:27795405
- DIG1 (Dig1p): null, haploid, classical genetics PMID:27795405
- MCM1 (MCM1): null, haploid, classical genetics PMID:27795405
- RPD3 (histone deacetylase RPD3): null, haploid, classical genetics PMID:27795405
- ASK10 (ASK10): null, haploid, classical genetics PMID:27795405
- CYC8 (transcription regulator CYC8): null, haploid, classical genetics PMID:27795405
- FTR1 (high-affinity iron permease FTR1): null, haploid, classical genetics PMID:27795405
- SRP40 (Srp40p): null, haploid, classical genetics PMID:27795405
- DID4 (ESCRT-III subunit protein DID4): null, haploid, classical genetics PMID:27795405
